Organism: Homo sapiens
Source: Probes & Drugs

Targets (19):
- PSMB9 (proteasome 20S subunit beta 9): biochemical pActivity 7.04
- PSMA3 (proteasome 20S subunit alpha 3): biochemical pActivity 7.04
- PSMB5 (proteasome 20S subunit beta 5): biochemical pActivity 7.04
- PSMB8 (proteasome 20S subunit beta 8): biochemical pActivity 7.04
- PSMB1 (proteasome 20S subunit beta 1): biochemical pActivity 7.04
- PSMB3 (proteasome 20S subunit beta 3): biochemical pActivity 7.04
- PSMA2 (proteasome 20S subunit alpha 2): biochemical pActivity 7.04
- PSMA8 (proteasome 20S subunit alpha 8): biochemical pActivity 7.04
- PSMA5 (proteasome 20S subunit alpha 5): biochemical pActivity 7.04
- PSMB2 (proteasome 20S subunit beta 2): covalent; biochemical pActivity 7.04
- PSMB11 (proteasome subunit beta 11): biochemical pActivity 7.04
- PSMA6 (proteasome 20S subunit alpha 6): biochemical pActivity 7.04
- PSMB4 (proteasome 20S subunit beta 4): biochemical pActivity 7.04
- PSMA7 (proteasome 20S subunit alpha 7): biochemical pActivity 7.04
- PSMA4 (proteasome 20S subunit alpha 4): biochemical pActivity 7.04
- PSMB6 (proteasome 20S subunit beta 6): biochemical pActivity 7.04
- PSMB10 (proteasome 20S subunit beta 10): biochemical pActivity 7.04
- PSMB7 (proteasome 20S subunit beta 7): biochemical pActivity 7.04
- PSMA1 (proteasome 20S subunit alpha 1): biochemical pActivity 7.04

Compound: PD169426
